# cell dedifferentiation

Organism: Homo sapiens
Source: Gene Ontology annotations
Aspect: biological process
Evidence codes: IEA electronic annotation; IMP mutant phenotype; ISS sequence or structural similarity

The process in which a specialized cell loses the structural or functional features that characterize it in the mature organism, or some other relatively stable phase of the organism's life history. Under certain conditions, these cells can revert back to the features of the stem cells that were their ancestors.

Genes annotated directly (5):
- CDK6 (cyclin dependent kinase 6): involved in, IMP PMID:12861051; IEA
- NCOA3 (nuclear receptor coactivator 3): involved in, ISS
- FEZF1 (FEZ family zinc finger 1): involved in, IEA
- FEZF2 (FEZ family zinc finger 2): involved in, IEA
- ESRRB (estrogen related receptor beta): involved in, ISS

Further genes annotated to more specific terms (1):
- HNRNPD (heterogeneous nuclear ribonucleoprotein D)

Identifier: GO:0043697
Parent terms: is a dedifferentiation; is a cellular developmental process
Child terms with annotated genes: hepatocyte dedifferentiation (1)
